Organism: Mus musculus
Source: miEAA, miRTarBase mature

microRNAs (3):
mmu-miR-1195, mmu-miR-1199-5p, mmu-miR-3089-5p

microRNA set: A4galt
